# plasma membrane phospholipid scrambling

Organism: Candida dubliniensis CD36
Source: Gene Ontology annotations
Aspect: biological process
Evidence codes: IEA electronic annotation

The movement of a population of phospholipid molecules from one leaflet of the plasma membrane bilayer to the opposite leaflet, resulting in loss of lipid asymmetry and surface exposure of phosphatidylserine (PS) and phosphatidylethanolamine (PE).

Genes annotated directly (1):
- CD36_54070 (uncharacterized protein): acts upstream of or within, IEA

Identifier: GO:0017121
Synonyms: PL scrambling
Parent terms: is a plasma membrane organization; is a phospholipid translocation
